TG(15:0/20:3(5Z,8Z,11Z)/20:3(5Z,8Z,11Z))
Homo sapiens, Harmonizome dataset HMDB Metabolites of Enzymes

Link: http://www.hmdb.ca/metabolites/HMDB43319
Set type: metabolite
Association: protein-metabolite associations by manual literature curation
Measurement: association by literature curation

Genes (34):
APOA1, APOA4, APOA5, APOB, APOC3, APOE, CD36, CEL, CES1, CETP, CPT1A, CPT1B, CPT2, DGAT1, DGAT2, LIPA, LIPC, LIPE, LIPF, LIPG, LPL, MGLL, MOGAT1, MOGAT2, MOGAT3,
MTTP, P4HB, PLB1, PNLIP, PNLIPRP1, PNLIPRP2, PNPLA3, PNPLA4, SLC27A1
